Organism: Rattus norvegicus
Source: miEAA, miRWalk GO mature

microRNAs (1):
- rno-miR-34a-5p

microRNA set: GO0050877 neurological system process
